Organism: Homo sapiens
Source: Rat Genome Database disease ontology annotations
Evidence codes: EXP inferred from experiment; IAGP association of genotype and phenotype

Genes annotated directly (1):
- ALS2 (alsin Rho guanine nucleotide exchange factor ALS2): EXP from CTD; IAGP from ClinVar; IAGP from OMIM; 3 more

Disease: Primary Lateral Sclerosis Juvenile
Identifier: DOID:9004896
Synonyms: PLSJ; PLS, JUVENILE
Parent terms: is a motor neuron disease
